GO term: mitochondrial potassium ion transmembrane transport
Species: Sus scrofa
Database: Gene Ontology annotations
Description: The process in which a potassium ion is transported across a mitochondrial membrane, into or out of the mitochondrion.
Identifier: GO:0140141
Parent terms: is a potassium ion transmembrane transport
Aspect: biological process
Evidence codes: IEA electronic annotation

Genes annotated directly (3):
- CCDC51 (coiled-coil domain containing 51): involved in, IEA
- GHITM (growth hormone inducible transmembrane protein): involved in, IEA
- LETM1 (leucine zipper and EF-hand containing transmembrane protein 1): involved in, IEA
